# nucleotide-binding domain, leucine rich repeat containing receptor signaling pathway

Organism: Homo sapiens
Source: Harmonizome dataset GO Biological Process Annotations 2025
Set type: biological process
Association: gene-biological process associations from curated gene annotations
Measurement: association by literature curation

A series of molecular signals generated as a consequence of a nucleotide-binding domain, leucine rich repeat containing receptor (NLR) binding to one of its physiological ligands. NLRs are cytoplasmic receptors defined by their tripartite domain architecture that contains: a variable C-terminus, a middle nucleotide-binding domain, and a LRR domain that is variable in the repeats composition and number. The NLR signaling pathway begins with binding of a ligand to a NLR receptor and ends with regulation of a downstream cellular process. (Gene Ontology, GO_0035872)

Genes (16):
NOD1, XIAP, LACC1, RIPK2, MAP2K6, IRF5, IRGM, RELA, OTULIN, INAVA, TNFAIP3, ITCH, CYLD, RNF34, MAP3K7, NOD2

Link: http://amigo.geneontology.org/amigo/term/GO:0035872
